Cell type: Ciliated cell, Alveolus
Species: Mus musculus
Database: CellMarker 2.0
Cell Ontology: CL:0000064
Papers: A transcriptomics-guided drug target discovery strategy identifies receptor ligands for lung regeneration. Science advances 2022 (PMID 35319981)
Tissue: Alveolus
Condition: normal

Marker genes (1):
- act (adult cataract): experiment (PMID 35319981)
